Organism: Homo sapiens
Source: Harmonizome dataset HMDB Metabolites of Enzymes
Set type: metabolite
Association: protein-metabolite associations by manual literature curation
Measurement: association by literature curation

Genes (77):
CHPT1, PLD4, ATP8A1, PITPNB, ARFGAP1, PLSCR1, ATP11B, PLA2G2D, ATP8B1, PLD3, PLA2G2A, PLB1, PEBP1, PLA2G2E, PLA2G12A, PEBP4, ATP9A, PLA2G4A, PLA2G1B, ATP11C, PLA2G15, ATP10D, LYPLA1, LPCAT2, PLD2,
CLC, MOGAT2, PCYT1A, ATP8B4, PCTP, PNPLA6, LRAT, ATP8A2, PITPNM3, PLA2G4E, ATP8B3, APOA5, PLA2G6, PLA2G2F, ATP11A, PLA2G4F, PLA2G4B, PLA2G12B, BDH1, PLA2G4C, PLA2G10, PITPNM2, LCAT, ABCB4, SGMS1,
LPCAT1, PLA2G3, PLA2G2C, PLD1, PLA2G5, PEMT, SCGB1A1, LPCAT3, ATP8B2, PITPNM1, PLSCR4, CHKA, PITPNA, CEPT1, PLSCR2, PLSCR3, PCYT1B, SGMS2, PLD6, PLTP, LYPLA2, PLA2G4D, PLSCR5, ATP10A, PLCD3,
ATP10B, PTDSS1

Gene set: PC(20:3(8Z,11Z,14Z)/20:5(5Z,8Z,11Z,14Z,17Z))
Link: http://www.hmdb.ca/metabolites/HMDB08412
